Organism: Homo sapiens
Source: Gene Ontology annotations
Aspect: molecular function
Evidence codes: IEA electronic annotation

Genes annotated directly (1):
- SLC5A9 (solute carrier family 5 member 9): enables, IEA

Further genes annotated to more specific terms (16):
SLC23A2, SLC2A9, SLC45A4, SLC60A2, SLC45A2, SLC5A1, SLC5A2, SLC5A11, SLC17A5, SLC45A3, SLC23A1, SLC5A10, A0ABB0MV19, SLC45A1, SLC5A3, SLC2A10

GO term: carbohydrate:monoatomic cation symporter activity
Enables the transfer of a solute or solutes from one side of a membrane to the other according to the reaction: sugar(out) + cation(out) = sugar(in) + cation(in).
Identifier: GO:0005402
Synonyms: cation/sugar symporter activity; cation:sugar symporter activity
Parent terms: is a carbohydrate transmembrane transporter activity; is a solute:monoatomic cation symporter activity
Child terms with annotated genes: carbohydrate:proton symporter activity (7); D-glucose:sodium symporter activity (7); L-ascorbate:sodium symporter activity (2); sucrose:monoatomic cation symporter activity (4); galactose:sodium symporter activity (1); mannose:sodium symporter activity (1); fructose:sodium symporter activity (1)
